Organism: Macaca mulatta
Source: Gene Ontology annotations
Aspect: biological process
Evidence codes: IEA electronic annotation

Genes annotated directly (1):
- EDNRB (endothelin receptor type B): involved in, IEA

GO term: negative regulation of neuron maturation
Any process that stops, prevents, or reduces the frequency, rate or extent of neuron maturation.
Identifier: GO:0014043
Synonyms: down regulation of neuron maturation; down-regulation of neuron maturation; downregulation of neuron maturation
Parent terms: is a regulation of neuron maturation; is a negative regulation of cell maturation
Regulates: negatively regulates neuron maturation
